Organism: Homo sapiens
Source: Harmonizome dataset HMDB Metabolites of Enzymes
Set type: metabolite
Association: protein-metabolite associations by manual literature curation
Measurement: association by literature curation

Genes (34):
APOA1, APOA4, APOA5, APOB, APOC3, APOE, CD36, CEL, CES1, CETP, CPT1A, CPT1B, CPT2, DGAT1, DGAT2, LIPA, LIPC, LIPE, LIPF, LIPG, LPL, MGLL, MOGAT1, MOGAT2, MOGAT3,
MTTP, P4HB, PLB1, PNLIP, PNLIPRP1, PNLIPRP2, PNPLA3, PNPLA4, SLC27A1

Gene set: TG(20:2n6/18:1(11Z)/o-18:0)
Link: http://www.hmdb.ca/metabolites/HMDB53393
